# primary ciliary dyskinesia 29

Organism: Xenopus laevis
Source: Alliance of Genome Resources disease annotations
Evidence codes: IEA electronic annotation

A primary ciliary dyskinesia that is characterized by autosomal recessive inheritance with oligocilia and early childhood onset of recurrent respiratory infections, and has material basis in homozygous or compound heterozygous mutation in the CCNO gene on chromosome 5p15.

Associated genes (2):
- ccno.S (cyclin O S homeolog): implicated via orthology, IEA based on CCNO (Hsa)
- ccno.L (cyclin O L homeolog): implicated via orthology, IEA based on CCNO (Hsa)

Identifier: DOID:0110600
Synonyms: CCNO-RELATED CONDITION; CILD29; primary ciliary dyskinesia 29, without situs inversus
Parent terms: is a primary ciliary dyskinesia
